Set: GOBP_HOST_MEDIATED_SUPPRESSION_OF_VIRAL_PROCES
Species: Homo sapiens
Database: MSigDB 2026.2.Hs, GO biological process
Description: host-mediated suppression of viral proces
Exact source: GO:0044793

Members (16):
- APCS (amyloid P component, serum)
- BRD4 (bromodomain containing 4)
- CCL3 (C-C motif chemokine ligand 3)
- CCL4 (C-C motif chemokine ligand 4)
- CCL5 (C-C motif chemokine ligand 5)
- HDAC1 (histone deacetylase 1)
- HMGA2 (high mobility group AT-hook 2)
- INPP5K (inositol polyphosphate-5-phosphatase K)
- JUN (Jun proto-oncogene, AP-1 transcription factor subunit)
- LTF (lactotransferrin)
- POU2F3 (POU class 2 homeobox 3)
- PTX3 (pentraxin 3)
- REST (RE1 silencing transcription factor)
- TARDBP (TAR DNA binding protein)
- TFAP4 (transcription factor AP-4)
- ZNF639 (zinc finger protein 639)
